FSHB (Homo sapiens): relations recorded in curated interaction databases

FSHB interacts with CGA (BIND/IntAct/DIP/BioGRID/HPRD) [PMID 10563789, 11222739, 15662415, 22802634]; FSHR (BIND/IntAct/DIP/HPRD) [PMID 10395410, 15662415, 17045735, 18199880, 22802634]; GPHA2 (IntAct) [PMID 12045258].
FSHB is in a complex with CGA (IntAct) [PMID 11222739, 14681455, 15662415].